Chaetodipus eremicus: curated Gene Ontology annotations
Source: UniProt-GOA
Evidence codes: ISS sequence or structural similarity

mitochondrial inner membrane (cellular component, GO:0005743)
- MT-CYB (Cytochrome b): located in, ISS
